phospholipid:diacylglycerol acyltransferase activity
Homo sapiens, Gene Ontology annotations

Catalysis of the reaction: a glycerophospholipid + a 1,2-diacyl-sn-glycerol = a monoacylglycerophospholipid + a triacyl-sn-glycerol.

Identifier: GO:0046027
Parent terms: is a acyltransferase activity, transferring groups other than amino-acyl groups
Aspect: molecular function
Evidence codes: IDA direct assay

Genes annotated directly (1):
- TMEM68 (transmembrane protein 68): enables, IDA PMID:37648867
